Gene group: Class b gpcrs, subfamily b1 (GPCR-B1)
Species: Drosophila melanogaster
Database: FlyBase gene groups
Identifier: FBgg0000174
Parent terms: subgroup of Class b gpcrs (GPCR-B)

Members (5):
Dh44-R1, Dh31-R, Pdfr, hec, Dh44-R2
